Gene list: PRB3
Species: Homo sapiens
Database: Enrichr library Enrichr Submissions TF-Gene Coocurrence
Set type: genes that most often occur with a transcription factor in gene lists submitted by users
Resource: http://amp.pharm.mssm.edu/Enrichr

Genes (299):
ABCA13 ACTA1 ACTG2 ADAMTS9 ADH7 ADRA2A ADRB2 AHNAK2 AKR1B10 AKR1C3 ALDH3A1 AMN AMPH ANGPTL4 APCDD1L AQP3 AR ASPM ATP10B AURKB AZGP1 B3GAT1 BATF2 BHLHE40 BIRC5
BTF3P11 C2CD4A C2CD4B C3 C3AR1 CA12 CA2 CACNA1A CACNA1B CACNA1E CCL2 CCL20 CD163 CD200R1 CD36 CD69 CD9 CDKN2A CELSR1 CEMIP CES1 CFAP47 CFH CHAD CHD6
CHEK2 CHRNB2 CILP COL5A1 COL9A3 CPA4 CPAMD8 CPNE1 CRNN CST1 CST2 CSTB CTHRC1 CUBN CXCL1 CXCL10 CXCL11 CXCL12 CXCL14 CXCL8 CYP1A1 CYP21A2 CYP2C18 DDIT4 DDIT4L
DDR2 DEFB1 DHX15 DKK1 DLC1 DMBT1 DPP4 DSP EGR1 EGR2 ELF3 EPHX3 EVX1 FADS1 FAM131C FAT2 FBF1 FBLN2 FCGBP FGFBP1 FGFR1 FHL2 FMO4 FN1 FOS
FOXB1 FOXE1 FOXM1 GAD1 GAL3ST1 GDF15 GLDC GPR78 GPRC5A GPT GPX2 GRB14 GREM1 GTPBP4 H2BC21 HFE HHAT HIF1A HLA-A HMGCS2 HOOK2 HOXA7 HSD11B2 ICAM1 IDO1
IFI27 IFI44 IFI44L IFIT1 IFIT2 IFIT3 IGFBP3 IL1R2 IRX4 ISG15 ITGB4 ITPKA IVL KANK4 KCTD11 KIF14 KIF1A KIT KLK6 KRT1 KRT13 KRT15 KRT3 KRT31 KRT5
KRT6A KRTAP41 LAD1 LAMA1 LAMB3 LAMC2 LCK LGALS12 LGALSL LHFPL3 LHX1 LOXL2 LPAR1 LRIG1 LRP1B LRRN1 LTF MAGEA6 MAP2 MCM4 MDK MELTF MET MGST1 MKI67
MLF2 MMP1 MMP13 MMP25 MMP7 MMP9 MOCOS MRTFA MUC16 MUC2 MUC3A MUC4 MUC5B MX1 MX2 MYBPC1 NCOA3 NEB NELL2 NEURL1 NMU NOL6 NPBWR1 NR4A2 PAEP
PAMR1 PCDHB16 PCLO PDE4DIP PDGFRL PDK4 PGF PHACTR3 PIK3C2G PIP PKN1 PKP2 PLA2G2A PLAT PLEC PLEKHG6 PMAIP1 PMEL POLR1G POLR2D POU3F3 PRB1 PRB2 PRB4 PRG2
PRKDC PROM1 PRR4 PRSS3 PRSS8 PRUNE2 PSAT1 PSCA PSMA7 PSORS1C2 PSPH PTP4A3 PXDN PYY2 RASD1 RBM47 RHCG RORC RYR1 S100A5 S100P SACK1D SCGB1D2 SCGB2A1 SCGB3A2
SCNN1A SDK2 SEMA3A SERPINA3 SERPINB3 SFRP1 SGK1 SIX3 SLC5A12 SLC6A2 SLC7A8 SLCO1B3 SLITRK5 SLURP1 SMIM29 SNX31 SPP1 SPRR1A SPRR1B ST14 STEAP1 SUSD4 SV2A TCHH TCN1
TENM2 TF TFAP2B TFF1 TGFBI TINAGL1 TNC TNFAIP6 TNFSF10 TNS1 TPO TSPAN8 TTN UCN2 UGT2B28 UGT2B4 UGT8 UPK1B VSIG10L VSIG2 VWF WDR72 ZBTB16 ZG16B
